decreased enterocyte cell number
Mus musculus, Mouse Genome Informatics, Mammalian Phenotype annotations of single-gene genotypes

fewer than expected number of the epithelial cells that have an apical plasma membrane folded into microvilli to provide ample surface for the absorption of nutrients from the intestinal lumen

Identifier: MP:0000339
Synonyms: reduced enterocyte number
Parent terms: is a abnormal enterocyte cell number
Child terms with annotated genes: absent enterocytes (1)

Genes whose perturbation gives this phenotype (2):
- Mad2l2 (MAD2 mitotic arrest deficient-like 2): Mad2l2<repro22>/Mad2l2<repro22> PMID:24356953
- Tcf7l2 (transcription factor 7 like 2, T cell specific, HMG box): Tcf7l2<tm1Cle>/Tcf7l2<tm1Cle> PMID:9697701

Further genes annotated to more specific terms (1):
- Trp73 (transformation related protein 73)
